Transcription factor: MNT (MAX network transcriptional repressor)
Species: Homo sapiens
Database: ChEA3 tissue library, heart
Content: genes co-expressed with the factor in samples of this tissue

Co-expressed genes (300):
MON1B, SLC50A1, ELOA, FADD, ZSCAN32, FAM53C, ZNF341, UBOX5, BAHD1, OS9, NOP14, ERMAP, ANKRD13C-DT, ZBTB45, BET1L, BRD3OS, SELENON, CCDC157, CENPBD1P, ZSWIM8, ATG101, EIF4E2, EIF2B2, SLX4, TMEM256-PLSCR3,
APOBEC3F, PDPK1, ALKBH6, ING5, CAPN5, WHR1, PPFIA1, PHKG2, MED27, FAM86B3P, BCDIN3D, INCA1, PDP2, WDR81, OGFOD2, KCTD13, CERS2, TEPSIN, ERVK3-1, GFOD3P, RNF185, AMMECR1L, FUT4, NAA60, PLA2G15,
PCED1B, ARMC5, BEST4, ALX3, NEURL4, C14orf93, MYADM, TZMP1, SEC22B, CD27, NBPF3, ZFP41, MED6, ZNF23, POLR1E, FAM86C1P, CSNK1G1, PCBP2, TMEM102, PDXDC1, CCDC32, L3MBTL2, RCL1, EIF4ENIF1, UNC119B,
GPN1, NSFL1C, CDK3, CLUHP3, ZNF275, ODF2, RCN1P2, EEF2KMT, POMT1, STRIP1, ZC3H10, CYP27B1, MED8, FOXK2, FAM86EP, MATN1, KTI12, SERHL2, ALG14, MGAT2, DFFB, HAUS5, ZDHHC4, FAM216A, KCTD11,
FAM91A1, HSPA14, ZNF133, NOL10, DAGLA, U47924.6, ABHD16A, SLC30A5, CFAP410, CTC-281F24.5, THTPA, CSNK2A1, AC025335.1, ZNF316, MMP24OS, AMZ1, EXO5, TMEM191A, UBE2L3, PRRT3, CROCCP2, GFER, HSD17B6, KDM8, RP11-727A23.1,
METTL1, LA16C-306E5.2, RPS18P9, NBDY, ATP6AP1L, RPP38, HEXA, SMURF1, RP11-419C5.2, CTTNBP2NL, ZFAT, H1-12P, MBLAC1, PDPR, AC023908.1, FRMPD3, TSTD3P, FAM231D, RBFA, EAF1, IL21R, AGAP6, MLEC, LLNLF-187D8.1, RNF166,
EIF2AK3, UCHL3, C10orf143, IFNAR2, SERGEF, SLC12A5, PDPK2P, LINC02881, FAM86HP, EBPL, PIGBOS1, LINC03124, FAM86B1, RITA1, IK, ARMH1, COG7, BMS1, IQANK1, RP11-453E17.3, ZNF410, NOL12, AGAP14P, LL22NC03-80A10.6, POFUT1,
ORAI3, GALNT11, EOLA2, CWC15, PDXDC2P, RPL13AP25, MROH1, MED11, ZNF337, RP3-454G6.2, CCDC13, TIRAP, LARP6, MRPS31P4, OAZ3, RP11-467J12.4, RP11-96L14.7, RELT, MED18, UBE2Q2P16, ZNRF2P2, RPL23AP53, SYNE4, LIAT1, SLC22A4,
ZNF550, UBXN8, IFT38, ZNF816, DBH, CICP16, ERICH2, YTHDF3, CD99P1, TEN1-CDK3, TPTEP1, SLC25A1P5, MAPK8IP1, FAM182B, GLUD1P3, ST7, RAD52, ZSWIM9, WFIKKN2, RHBDL2, DUS2, AC241585.1, OR2A20P, ROCK1, CH17-13I23.3,
MORC2, LRRC37BP1, RP11-611O2.3, TMEM128, ZNF57, RP11-174O3.3, CSNK2A3, ATP2C2, CBR3, FTCD, ZFTA, PCGF3, MRPL36, SULT1A3, RP11-65B7.2, FLG, FAM86FP, IQUB, KRT18P34, FBXW10B, DNAAF4, OR7E38P, RPS9P1, OVCA2, PPIEL,
RP11-108M9.5, UPK1A, AF011889.5, KIF9, PSMD7, GANC, BPI, VPS11, AP4B1, HPD, FAM187A, RP11-274B21.12, LMOD1, RP11-848P1.9, ZNF267, PSCA, INTS12, NT5C1B, AC108938.5, LINC03040, BCRP2, RNF26, ANG, RIOX1, ZNF174,
TIMM23B, NFATC3, CCDC86, JAKMIP3, ZNF137P, MRPS31P5, RP11-574K11.31, BCAS1, CTNS, AP000347.4, UBE2Q2P1, LMO7DN, GS1-259H13.13, NUDT14, KIZ, FLRT1, DLGAP4, HDX, TRIM39, RP11-274B21.2, SLC44A3-AS1, RP11-27I1.4, MANEAL, JRK, RPL23AP87
